Organism: Homo sapiens
Source: miEAA, miRPathDB GO Biological process mature

microRNAs (2):
hsa-miR-181a-5p hsa-miR-541-5p

microRNA set: heart trabecula formation
